Organism: Homo sapiens
Source: Harmonizome dataset Klijn et al., Nat. Biotechnol., 2015 Cell Line Gene CNV Profiles
Set type: cell line
Association: gene-cell line associations by copy number variation of gene across cell lines
Measurement: copy number variation by microarray

High copy number (1638):
GSDMD, TRAPPC6B, SFTA3, TM4SF19, LINC00639, DYNLT2B, LY6S-AS1, RNU1-28P, LY6E-DT, SRP54, RNU1-27P, NKX2-1-AS1, MIA2, PNN, FBXO33, IGBP1P1, PCYT1A, MIR4503, SRP54-AS1, ZC3H3, NAPRT, SLC51A, GEMIN2, SLC25A21, PTCSC3,
NKX2-8, SPTSSA, TTC6, PRORP, MROH6, PPP2R3C, BRMS1L, SNX6, PAX9, RALGAPA1, RNF168, SSTR1, INSM2, SEC23A, FAM177A1, CFL2, TM4SF19-DYNLT2B, PSMA6, LRFN5, NKX2-1, SLC25A21-AS1, UBXN7, EAPP, NFKBIA, MBIP,
LY6E, LOC100288846, BAZ1A, PSCA, CLEC14A, CEP19, MAFA, SENP5, PAK2, RNU6-42P, PIGX, NCBP2, NCBP2AS2, RHPN1, RAB35, MIR1178, BICDL1, NRROS, CIT, ZFHX2, THTPA, AP1G2, DHX32, MIR4484, FLJ37035,
TEX36, MMP21, LOC283038, TEX36-AS1, EDRF1, BCCIP, UROS, FANK1, SYNDIG1L, JPH4, VRTN, MIR4709, NPC2, ISCA2, LTBP2, BOP1, RPL8, ZNF34, ZNF517, LOC100129596, LOC100130027, SCX, SLC39A4, TONSL, CATSPERQ,
MIR939, SLC52A2, MIR1234, CPSF1, ADCK5, FBXL6, VPS28, HSF1, DGAT1, SCRT1, ZNF7, ZNF250, COMMD5, LINC00523, SLURP1, THEM6, LOC100288181, LY6K, CYP11B2, LYPD2, LYNX1, CYP11B1, LY6D, GML, NCOR2,
GCN1, MIR4498, MSI1, LOC100128908, C14orf119, UTP25, ALKBH1, SNW1, SLIRP, PLEC, LOC286094, ZFAT, ZFAT-AS1, POMT2, VIPAS39, PIGZ, TMED8, AHSA1, NOXRED1, SAMD15, ISM2, GSTZ1, PXN, PXN-AS1, PLA2G1B,
SIRT4, RPLP0, RNU4-2, RNU4-1, RGS8, ADCK1, ABCD4, VSX2, LOC284648, SLIRP-OT1, RGS16, RNASEL, MIPOL1, G0S2, UBC, SCARB1, FOXA1, ZNF251, ZNF16, MIR208B, MYH7, SLC7A8, AACS, ZNF595, MIR154,
MIR496, MIR377, LINC00939, ZFTRAF1, DIO3OS, MIR1247, DIO3, MIR409, MIR410, MIR369, MIR541, MIR412, MIR656, MEG9, IRF2BPL, CEBPE, LOC100507277, KIF26B, PTP4A3, CDC42BPB, LMOD1, MIR1231, SHISA4, NAV1, IPO9,
IFT43, AMN, TRAF3, HISLA, BATF, JDP2, ACIN1, REREP3, DRC8, RBM23, PRMT5-AS1, PRMT5, SPTLC2, LOC100129104, ST3GAL1, GOLGA8DP, MIR4509-1, GOLGA6L1, REM2, LRP10, MMP14, KHDRBS3, MIR1260A, NGB, GPR65,
HSD11B1, CACNA1E, ZNF664-FAM101A, TNFAIP2, EXOC3L4, FMN2, RGSL1, LINC00272, CIPC, GLUL, TEDDM1, LINC00605, LAMB3, ESRRB, ZNF648, ZNF252P-AS1, TMED10P1, ZNF252P, DPF3, C8orf33, SMCO1, DHRS2, MIR1268A, TEP1, NGDN,
DCAF4, FLVCR2, TMEM63C, ZDHHC22, TMEM132B, YLPM1, AREL1, PROX2, DLST, RPS6KL1, FCF1, MIR5191, SLC24A4, SLC45A3, LOC100130815, SERPINA10, SERPINA12, SERPINA3, SERPINA2, BDKRB1, SERPINA4, C14orf132, SERPINA5, SERPINA9, BDKRB2,
TUNAR, TCL6, IRF6, C1orf74, TRAF3IP3, SERPINA1, SERPINA6, TCL1B, TCL1A, LOC100133207, LOC100506999, GLRX5, SCARNA13, SNHG10, GSC, STXBP6, SYNE3, NIPA2, ELF3, PGF, MIR5188, MAPK1IP1L, BRI3BP, SOCS4, KCNK10,
CMTM5, MIR208A, MYH6, IL25, RNPEP, ZNF876P, RNF212B, ZNF732, EFS, SLC22A17, BCL2L2, PPP1R3E, PABPN1, BCL2L2-PABPN1, HOMEZ, LEFTY2, PYCR2, DAD1, TIMM17A, PIP4P1, APEX1, OSGEP, ERG28, KLHL33, TTLL5,
SERPINA11, GPATCH2L, GALC, ATG2B, TGFB3, GSKIP, AK7, PAPOLA, VRK1, MIR4260, OPTC, PRELP, CYFIP1, CPSF2, NDUFB1, SDE2, PWRN1, H3-3A, SERPINA13P, LYRM9, DORIP1, KLHL28, ATF3, PPP4R4, NLK,
DLGAP5, HNRNPU, CENPF, ABHD17AP3, GOLGA5, CSRP1, PSMB5, MIR4707, C14orf93, HAUS4, AJUBA, PSEN1, ITPK1-AS1, LGALS3, COX20, NUMB, ZFYVE1, CDH24, PSMB11, PAPLN, GARIN4, CCDC197, MIR4506, ASB2, FAM181A-AS1,
FAM181A, OTUB2, IFI27L2, NPL, DDX24, RIN3, MIR30B, IFI27L1, MIR30D, MRPL52, LGMN, CLMN, IFI27, DICER1, DICER1-AS1, RBM25, MIR3173, RPL10L, NDRG1, FOS, CCN4, RPS10P7, OTX2, ARHGEF40, TMEM253,
ZNF219, SLC7A7, SUPT16H, CHD8, SNORD8, SNORD9, ATXN3, SNORA28, RAB2B, SAMD4A, RPGRIP1, TOX4, KCNK13, MIDEAS, PPP1R13B, PPP1R13B-DT, ZFYVE21, PNMA1, KIF26A, ASPG, MIR203A, MIR203B, XRCC3, KLC1, MAGEL2,
RNASE7, RNASE13, RNASE8, TDRD9, ATP5MJ, LINC01220, PELI2, SALL2, METTL3, ACOT4, RD3L, TTC8, DNAL1, ACOT6, LOC100506700, LINC00641, OR10G2, HNRNPC, LOC100509303, OR4E2, EIF2B2, SNORD127, FANCM, PRPF39, FKBP3,
MIS18BP1, ZC2HC1C, ACYP1, MLH3, LOC642131, SLC26A9, RAB29, NIPA1, TC2N, NUCKS1, PM20D1, SLC41A1, LOC284581, GABRA5, ELK4, NDN, ABHD4, SMOC1, TMCC2, NUAK2, NLRP3, LOC100507513, ZNF718, LINC00596, STON2,
PPFIA4, MYOG, CHI3L1, ADORA1, MYBPH, OR10G3, EIF5, DHRS4L2, DHRS4, DHRS4-AS1, TMEM183A, DHRS4L1, CYB5R1, ADIPOR1, RNASE4, ANG, TTC7B, TMEM63A, LEFTY1, EDDM3A, GOLGA6L2, NEK9, TPPP2, MIR4505, PCAT6,
LOC148709, MGAT4EP, NDRG2, MROH1, NENF, NOS2, FBLN5, INTS7, KLHDC8A, CAMK1G, LOC148696, MIR205HG, MIR205, PACC1, PHLDA3, RALGPS2, TNNI1, PKP1, LAD1, TNNT2, OTX2-AS1, TOGARAM1, PRKCH, TMEM9, CHGA,
TRIP11, ATG14, FBXO34, RHPN1-AS1, TBPL2, PPY2P, MARK3, PYY2, KLHL12, RABIF, ANGPTL1, IGFN1, MROH5, ARPC5, KIAA0040, IQANK1, LPGAT1, MAPK15, CCDC166, LINC02878, MIR4664, APOBEC4, DHX9, SACK1H, RD3,
LINC00871, TUBGCP5, PPP2R5A, ZNF707, ZDHHC19, TMED10, NMNAT2, NEK2, OXA1L, COA8, AKT3, BAG5, SHCBP1L, DCAF5, PTPN7, GPR37L1, EXD2, PTPRVP, ARL8A, ACOT2, ACOT1, HEATR4, RIOX1, PARP2, HERC2P2,
RUMY1, LINC01148, TRMT61A, GALNT16, PROX1, PSMC1, NR5A2, ZNF623, LINC00538, PROX1-AS1, ZC3H11A, TMEM260, TIGD5, PYCR3, GFUS, CKB, EEF1D, CATSPERB, TNN, GALNT2, KTN1-AS1, LINC00260, NRDE2, IER5, KTN1,
SNORA77, MR1, OR2W5, ATP2B4, PWRN2, AVPR1B, GOLGA8IP, OR2B11, NRBP2, RASSF5, SLC8A3, OR6S1, LAX1, ZBED6, CCDC88C, XPR1, PIGR, OR5AU1, FCMR, IL24, LEMD1, LEMD1-AS1, FCAMR, INAVA, RCSD1,
CTSE, IL20, EIF2D, MAPKAPK2, DYRK3, SCRIB, MIR937, PUF60, RNASE1, RPPH1, RNASE12, RHEX, HIF1A, LOC100505650, MAP3K9, LOC100506411, GPR25, STX6, RPL21P28, IL10, LOC440742, IL19, HIF1A-AS2, ZBTB18, LOC339529,
SNAPC1, PNP, CDC50B, ACTN1, FSCB, DISC2, EDDM3B, MAP10, FAM163A, RNASE3, CAPN2, SIPA1L2, SLC39A2, METTL17, CLEC20A, TEX35, GOLGA8S, HERC2P7, GOLGA6L22, GOLGA8EP, MTARC2, LOC100506731, GPR68, C1orf115, LOC100506718,
FLRT2, LGALS9, ZNF496, LOC283588, DGLUCY, LINC01699, SNORA11B, C1orf220, MIR3658, DISC1, KIF21B, CACNA1S, SNRPE, LINC00303, C1orf116, RNASE10, LOC100128751, MTARC1, KSR1, RNASE2, YOD1, WDHD1, MIR3121, NID1, ZNF670-ZNF695,
ACBD6, LAMC2, BATF3, SMG7-AS1, SNORA16B, LGR6, PFKFB2, CALM1, PARP1, LINC00885, LINC00642, MIR4308, GCH1, LINC03033, DESI2, NPAS3, LINC00862, ZNF281, SNORD126, CCNB1IP1, NTRK1, INSRR, LOC283683, LOC729900, WHAMMP3,
GNPAT, LHX4-AS1, ZNF670, CATSPERE, DIO2, RPL13AP3, LINC00520, SYNJ2BP, SYNJ2BP-COX16, ADAM21P1, COX16, ITPK1, OR11G2, RNASE11, MIR4522, PLD5, GPR161, GCSAML-AS1, OR2C3, DDHD1, RNASE6, SIX1, DTL, SFT2D2, GMFB,
CNIH1, SDCCAG8, OR2T1, CDKN3, OR2T6, SIX6, IKBKE-AS1, IKBKE, VASH2, PTGDR, RPS6KA5, PTGER2, MIR661, MIR3122, SLC30A1, CGRRF1, PPM1A, HMCN1, LRRC24, LRRC14, KCNH1, RECQL4, ARHGAP39, ACBD3, PTPN14,
SMG7, C8orf82, RNASE9, ZNF695, PPP4R3A, MKRN3, MIR4508, LAMC1, FLJ44511, PDGFA, BMP4, GPR20, MIR5580, PEAR1, UCK2, CAMSAP2, LYST, OR4K14, DHRS7, QSOX1, ZFP36L1, KIAA1614, RPS7P5, LHX4, MIR548Y,
PPP2R5E, TIPRL, FAM20B, MARK1, MUC4, MIR921, FSAF1, TRIM67, GPT, PPP1R16A, SLC33A2, OR4K13, TNK2-AS1, C1orf21, C14orf39, RNASE2CP, NCF2, TNK2, SERTAD4BP, MPZL1, TOP1MT, MIR1537, EPHX1, METTL13, TBC1D3P5,
RCOR3, PSEN2, COQ8A, URB2, TAF5L, LOC149373, FAM78B, OR4K17, OR4N5, TRAF5, LINC00467, TTC5, SH2D2A, MRPL24, OR4K15, RGL1, MIR1255B2, FRMD6-AS2, GPA33, SLC60A1, NEMF, RN7SL2, ARF6, SYNE2, MIR765,
PYGL, LRRC71, PRCC, KLHDC2, STYXL2, CRABP2, SEC16B, LOC100506446, RPS6KC1, ANGEL2, L3HYPDH, GPR135, ABHD12B, HDGF, NUP133, TGFB2-AS1, MNAT1, ABCB10, WSB1, SIX4, STUM, DACT1, DCAF6, GPAA1, TGFB2,
TNFSF4, ACTA1, ITPKB-IT1, SIPA1L1, OPLAH, EXOSC4, CYC1, SNORD56B, SHARPIN, MAF1, LOC145474, SMPD5, SPATC1, WDR97, FUT8, GRINA, PARP10, MIR135B, CD247, FCRL6, DUSP23, ITPKB, CNIH4, CNIH3, MRPS14,
HHIPL2, MIR4472-1, LOC100130331, LINC00626, ADAM20, LOC284578, LINC00640, CAPN8, CCDC198, RRP15, SLAMF8, CACYBP, ADAM21, ANKRD36BP1, SMYD2, ADAM20P1, VCPKMT, DIO2-AS1, METTL25B, LOC728755, LINC00051, ADSS2, HGH1, TOR3A, DMAC2L,
MIR4504, ADCY10, IVNS1ABP, RHOJ, DAAM1, AHCTF1, LMX1A, LINC01341, JKAMP, GPHB5, LINC01139, FLJ23867, LINC00648, LOC728728, MIR5008, WNT9A, TRMT5, DPT, CREG1, SLC38A6, ESR2, SCCPDH, MTHFD1, ZP4, FLG,
RASAL2-AS1, TEX21P, GTF2A1, NIBAN1, OR4L1, LOC730102, FOXG1, LINC01551, LYPLAL1, LRRC52, ZFP41, PRSS38, GS1-279B7.1, ETV3L, LOC400794, MIR4677, LYPLAL1-AS1, DDX59, GPIHBP1, SYT16, C4BPB, ACTR10, FOXH1, KIFC2, WDR64,
PCNX1, KIF14, PTPRC, LINC02817, SNORA79, MIR4708, PBX1, LOC100505918, LOC100506354, MPC2, SDHAP1, KIF28P, TP53BP2, IRF2BP2, TAGLN2, CFAP45, IGSF9, SLAMF9, TRIM9, RGS7, LINC01354, TFRC, DENND3, MIR548H1, LOC100507316,
ZNF696, GLI4, SNHG28, VSIG8, ILDR2, LIN9, MAEL, ZNF669, LINC02897, MIR624, OR11H6, OR11H4, LBR, ISG20L2, MTERF3, DPM3, FRMD6-AS1, AP4S1, FRMD6, MIXL1, STRN3, MIR557, OR2T4, EDARADD, COLGALT2,
TBX19, KCNH5, HLX, FCER1G, UQCRB, SOS2, NDUFS2, ARHGEF11, ADAMTS4, MAP4K5, JRK, MIR1302-7, SLC50A1, SGPP1, SLC30A10, B4GALT3, MIR4742, WDR26, ARC, HECTD1, CDKL1, PRDX6, RXRG, JMJD4, LOC100130093,
UFC1, USP21, PPOX, SOAT1, OR14C36, CNST, PPP1R36, SNAP47, HEATR5A, TRIM58, MAP1LC3C, L2HGDH, ABL2, CR2, HSD17B7, RN7SL1, RPS29, FUT8-AS1, MIR625, NIT1, DEDD, CKS1B, PYGO2, SHC1, MIR4258,
NVL, LENEP, FLAD1, PBXIP1, RNF2, RASAL2, DDR2, B3GALNT2, EDEM3, GNG4, CYCSP52, ETV3, AKAP5, ZBTB1, ZBTB25, NIN, HSPA2, TAF1A, WDR89, ZBTB7B, TMX1, TRMT1L, OR2W3, MGST3, PMVK,
EGLN3, DCST2, PTDSS1, KLHDC1, TDRD5, SWT1, LINC00184, LINC01599, ATP6V1G3, KCNK1, EXO1, LOC100506023, MDGA2, MIR320B2, CCDC175, TOR1AIP2, TSEN15, SRP9, BROX, LINC00645, MIA3, AIDA, CDC42BPA, C4BPA, LY6H,
APOA2, MIR5187, SLC35F3, TAF1A-AS1, XCL1, EFNA1, TOR1AIP1, XCL2, SPATA17, CD55, TOMM40L, LINC01132, NSL1, CDK18, COCH, LOC100506071, MIR4424, ALDH3A1, SLC47A1, SNORA59B, LOC100505795, MIR4427, SLC45A4, ENAH, MAP3K21,
RYR2, WDR53, FBXO45, TNFSF18, TSNAX-DISC1, CHML, OPN3, MIR5586, KMO, ATL1, SPECC1, ZNF124, CEP350, SNRPN, ZNF847P, OR14A16, AXDND1, FMO9P, MROH9, ZDHHC11, POLE2, PRKD1, OR2M7, PFDN2, FMO3,
ATP1B1, ARMH4, TNR, TBCE, GGPS1, GCSAML, PRRX1, LOC100127910, SAV1, RBM34, LINC01588, DCST1, DEGS1, LOC100505666, GLRX2, RO60, UCHL5, KIRREL1, NR1I3, DUSP10, RGS2, LHX9, NPHS2, GPR52, LOC100506499,
LINC00210, FAM177B, OR6F1, OR1C1, FMO6P, DNAH14, CFAP126, TOMM20, SNORA14B, FASLG, CCDC144CP, LINC02961, SUCO, TADA1, LOC441124, CDC73, RGS1, SCYL3, RABGAP1L, KLHDC9, NECTIN4, FIRRM, SLAMF6, LOC100147773, TMCO1,
OR11L1, FH, NTMT2, MIR3119-1, MIR3119-2, OR13G1, AKAP10, LOC440700, POGK, ACKR1, CCNQP1, ARHGAP30, ANKRD45, LRR1, DNAAF2, MGAT2, RPL36AL, LOC730159, ARHGAP5, ARHGAP5-AS1, KIFAP3, CADM3-AS1, LOC255654, OR2M4, SLC47A2,
ALDH3A2, DTD2, GPR33, BRD9, ZDHHC11B, MED6, KIRREL1-IT1, LOC100287497, ALDH9A1, MIR199A2, ADAM15, MIR214, DNM3OS, MIR3120, EFNA3, PRG4, MIR4753, TRAPPC9, POU2F1, ARID4B, EFNA4, C1orf105, VAMP4, MIR1278, FBXO28,
OR10J1, AKAP6, ZNF678, OR2T33, SLC9C2, RGS13, OR2T12, C1orf53, LINC01142, METTL18, NUBPL, PTGS2, COG2, MIR4426, CADM3, KCNG1, TATDN3, FLVCR1-DT, B3GALT2, FLVCR1, SPATA45, MIR3916, OLFML2B, USF1, DNM3,
CD48, LOC100505991, OR2G3, OR2G2, DENND1B, PIGC, PCP4L1, SELP, BLZF1, CCDC181, NEK7, KLHL20, TFB2M, NOS1AP, NME7, CRB1, FCER1A, OR10J3, CD84, SLAMF1, MIR1295A, MIR1295B, LOC100131910, MIR181A1HG, ITLN2,
ITLN1, NKD2, TPR, TSTD1, MIR4671, DSTYK, SLC19A2, PRRC2C, F11R, MIR181B1, MIR181A1, FMO4, TOP1P1, PDC, SELL, SELE, ULK2, MYOC, LOC100288420, MIR4735, FMO1, FMO2, CFH, MIR3123, ZBTB41,
S100A9, TRIP13, TDRD10, F5, CDH12, ESRRG, UAP1, GZMB, ODR4, GORAB, LOC100506688, NFATC2, CHRAC1, KCNT2, OCLM, VN1R5, MIR3194, MIR4654, PGLYRP4, FCRLA, CFHR3, PRDM9, LOC100506766, CFHR1, MOCS3,
DPM1, TARBP1, LINC01194, MPZ, SDHC, KCNK9, CCDC190, DISP1, LINC02899, SPATA46, SHE, PLA2G4A, MIR556, SLC12A7, SPRR4, GUSBP1, LOC100506217, FCRLB, COA6, ATP1A4, LINC01300, FCRL5, CDH10, TPPP, C1orf226,
OR6P1, OR10X1, OR10Z1, CDH18, ASPM, RIIAD1, LCE6A, CD5L, SMCP, COL22A1, LOC100130746, PMCHL1, KCNS2, CFHR5, AGO2, FCGR2B, FCGR2A, SH2D1B, SPRR1A, DUSP12, CFHR2, FCRL4, F13B, CEP72, AHRR,
IL6R, EXOC3-AS1, OR6Y1, ATF6, RGS5, SLEAR, DHX37, SNX27, TRIO, CELF3, FCRL1, NDUFAF6, IVL, RGS4, FCRL2, CCDST, RPTN, LOC100131107, TCHHL1, TCHH, S100A11, PGLYRP3, EXOC3, TP53INP1, MIR3150B,
LOC286149, MIR3150A, LOC100506538, RGS21, LINGO4, TDRKH, MRPL9, RORC, MIR4456, MIR4635, KRTCAP2, OR10J5, KCNN3, FLG2, UHMK1, APCS, CDC42SE1, CARMIL3, CRNN, PLEKHF2, RPL31P11, LOC440704, CRP, C2CD4D, LINC01511,
CLPTM1L, FCGR3A, KRT18P55, CERS2, HSPA6, ICE1, TUFT1, HJV, POLR3GL, FCRL3, TXNIP, ANKRD34A, ANXA9, PEX11B, RBM8A, GNRHR2, LIX1L, FAM135B, MIR554, SLC9A3-OT1, LOC100288152, C1orf56, MINDY1, BNIPL, PRUNE1,
LINC01298, CGN, LOC100132111, SCNM1, NUF2, TNFAIP8L2-SCNM1, LYSMD1, VPS72, TMOD4, TIPE2, PIP5K1A, RGS18, PSMB4, GPATCH2, NDUFS6, MRPL36, ITGA10, RFX5, LOC100507670, ZNF687, PI4KB, SLC9A3, CFHR4, CFAP418, NACA4P,
LCE1A, MLLT11, MIR4457, ATP8B2, CENPL, SELENBP1, SEMA6C, PSMD4, LCE5A, CRCT1, GABPB2, AQP10, ATP9A, IRX1, FLJ45872, BCL9, ANKRD35, LCE1B, ACP6, KPRP, S100A10, TERT, CSTF1, GJA5, LINC01019,
ESRP1, SLC6A3, LORICRIN, CCDC127, PLEKHG4B, PIAS3, HAX1, NUDT17, MIR5087, GJA8, PDCD6, LCE1F, HRNR, LCE1D, LCE1E, LCE1C, KPLCE, LCE4A, UBAP2L, LOC100288748, LRRC14B, LTAP1, CFAP141, LCE2A, PRR9,
LCE2C, LCE2B, LCE2D, BAALC, ADGRB1, LCE3E, AURKA, UBE2QL1, LINC02145, CASS4, MED10, PTK2, CCNE2, GPHRB, LOC284561, NBPF9, MIR190B, OR4K1, TPM3, SDHA, DPYS, FLJ45248, SALL4, RGS6, TG,
MIR3151, DCSTAMP, LCE3A, LCE3D, LCE3B, LCE3C, BAALC-AS1, IRX2, MIR151A, SLC6A18, POLR3C, MIMS2, IRX2-DT, SOX13, FERMT2, OR4K5, ZNF141, MIR548A3, DPY19L4, PLEKHG3, ZFP64, BAALC-AS2, LPCAT1, TSHZ2, SETDB1,
IRX4, PABPC1, LINC01133, THEM5, INTS8, FCGR2C, AZIN1, OR4K2, SLA, MIR5680, YWHAZ, LOC100506858, LOC100506753

Set: NCI-H1781
disease: adenocarcinoma; bronchoalveolar carcinoma (lung primary) (Cell Line Ontology, CLO_0008018)
